# regulation of protein metabolic process (GO:0051246)

Organism: Rattus norvegicus
Source: miEAA, GO Annotations indirect mature

microRNAs (6):
rno-miR-1-3p, rno-miR-133a-5p, rno-miR-206-3p, rno-miR-21-5p, rno-miR-320-3p, rno-miR-499-5p
